# ATM (ATM serine/threonine kinase)

Organism: Homo sapiens
Source: KEA3, ARCHS4.coexp library
Content: genes co-expressed with the kinase across public RNA-seq samples

Co-expressed genes (300):
ZNF831, TMEM154, WNK1, YOD1, BIRC6, ZAP70, HERC1, PDE7A, SMCHD1, ADCY7, UTRN, CD247, SYNE3, TRAF3IP3, MARCHF8, TMEM63A, KAT6A, NLRP1, E2F3P1, RAPGEF6, SMG1, RASSF3, APOL6, TRIM38, XRN1,
GPR174, ZBTB37, SORL1, LCP2, SFT2D2, RASGRP2, TCP11L2, SP1, DCAF12, GPRIN3, SZT2, NIN, STAT6, EPB41, SNRK, TAF1, CR1, IL10RA, MNDA, ATP8B2, UBR2, GPCPD1, BCL2, EMB, CASP8,
TASOR, PLCB2, CCDC88C, PAG1, CREBRF, ZZEF1, SLFN12L, SLFN5, SLC12A6, MCL1, ACAP1, ARHGAP25, STK10, LRBA, EVL, NIBAN1, ARHGAP4, PIK3CD, DMXL1, STK17B, LYN, ANKRD44, SAMHD1, MAP3K1, JAML,
FCRL1, DPYD, IGF2R, FLI1, TMC6, PLEKHA2, TAGAP, DOCK2, ATP11B, HCLS1, BOD1L1, NIPBL, ZDHHC4P1, TRIM22, WDR26, RNF169, SP140, RBL2, XAF1, GVINP1, RASAL3, ARHGAP45, TNRC6B, AOAH, NHSL2,
HELZ, ELK4, USP15, PDE3B, VCPIP1, N4BP2L2, VPS13C, GRAPL, CTSS, FCMR, ARHGAP30, USP24, MAP3K2, SYNE2, BNIP3L, APAF1, PLCG2, SYNE1, FBXO7, FAM78A, SAMD9L, PARVG, TEP1, ITGAL, PARP14,
ERBIN, ARHGAP26, TUT7, NR2C2, SMG1P1, TRANK1, DICER1, SP110, ITGA4, PLXNC1, JADE2, PLCL2, RNF213, INPP4A, TLR6, AAK1, FYB1, KLRD1, MXD1, RASA3, ARAP2, CFLAR, TLR8, MCTP2, PIK3CG,
CEP350, JAK2, ADD3, INSYN2B, KLF13, RICTOR, PARP8, PHC3, LRRK2, PSD4, CIITA, IL16, OSBPL8, NUFIP2, TRIP12, SP100, NSD1, VPS13B, CYBB, MARF1, DDX17, WIPF1, ERAP1, LCP1, LEF1,
CLEC7A, TRABD2A, OXNAD1, TET2, JAK1, MACF1, WDFY4, RIC1, INPP5D, LNPEP, ATXN7, GIMAP4, ACAP2, CHD2, CARD8, IKZF1, RASSF2, EP300, PARP15, ARAP1, DDX6, MPEG1, AKNA, SYNRG, DNAH1,
NLRC5, SLC25A37, TIGD1, KMT2C, DMXL2, NAIP, MYCBP2, KLF12, AKAP13, SSH2, KDM7A, MBNL3, TMEM14EP, RIPOR2, ARHGEF1, STK4, MGAT4A, TLN1, OGFRL1, RCSD1, TMC8, SMCR8, STAT5B, TENT5C, RNF149,
FGL2, MLLT6, TXNIP, PTPN4, SETX, CYLD, MARCHF1, FMNL1, CYTH1, AHNAK, ITK, CARD11, VPS13D, SPG11, RASGRP1, SUN2, BTN3A1, MED13L, PCNX1, BTN3A3, PRKCB, MBNL1, ITPR2, HELB, TLR1,
ETS1, DOCK11, IQGAP1, SF3B1, RASSF5, FRYL, DOCK10, MAP3K5, SPATA13, SMG1P3, IL7R, BCL11B, RBM33, PHF3, BLTP1, RPAP2, PREX1, TLR4, SPATA20P1, CCDC88B, DENND3, SESN3, AHSA2P, FGD3, CYB5R4,
TCF7, TBC1D10C, FCGR2C, CEP120, PCF11, ROCK1, NLRC3, WASH5P, LYST, OGT, GIMAP8, RESF1, PTAR1, SEMA4D, EVI2B, PTPRC, B4GALNT2, DOCK8, PTPRJ, DENND11, DDX60L, USP34, IL17RA, RASA2, MKRN1
